# hedgehog family protein binding

Organism: Canis lupus familiaris
Source: Gene Ontology annotations
Aspect: molecular function
Evidence codes: IBA biological aspect of ancestor; IEA electronic annotation

Binding to a member of the hedgehog protein family, signaling proteins involved in development.

Genes annotated directly (3):
- HHIP (hedgehog interacting protein): enables, IEA
- PTCH1 (patched 1): enables, IEA
- PTCH2 (patched 2): enables, IBA; IEA

Identifier: GO:0097108
Parent terms: is a protein binding
